GOBP_EPIGENETIC_PROGRAMMING_OF_GENE_EXPRESSION
Homo sapiens, MSigDB 2026.2.Hs, GO biological process

epigenetic programming of gene expression

Exact source: GO:0043045

Members (22):
METTL23 DDB1 SUV39H1 IGF2 MECP2 DIRAS3 DPPA3 PADI6 ZDBF2 KDM1B GABRB3 TLE6 DNMT3L SUV39H2 ZFP57 DCAF13 CTCFL TET3 CTCF ZNF445 STPG4 PRMT7
